# PMC7608835-aba3058 Table S3.xlsx-162 H2Aub-RING1B yesFLI1-Genes Containing RING1B EWSR1-FLI1 H2Aub Peaks FLI1

Organism: Homo sapiens
Source: Enrichr library Rummagene transcription factors
Set type: gene sets mined from supplementary tables of open-access papers
Resource: https://rummagene.com/

Genes (141):
CSMD1, MECOM, COL25A1, CUL1, BIN1, MYO1B, PIP4K2A, COL9A1, HECW1, NCKAP5, ADTRP, FER1L6, XXYLT1, ARFGEF3, TMEM171, IRS1, MALRD1, IGSF21, GFRA1, KDM4B, MYO3B, NFATC2, NCOR2, PARD3, BACH2,
GJA3, HMCN2, DGLUCY, ADGRD1, CDH11, GRIK2, GABRA2, DUSP6, VAV2, MTUS2, FGF12, MEOX2, MAN1A1, DAB2IP, GALNT2, PPP1R42, CPNE4, CCDC88C, MFHAS1, ADGRL2, FGF14, PCDH7, PPM1H, ROR2, PRKG1,
ANKS1B, PTPRG, IGF2BP3, SULF2, TRANK1, TEAD1, SLC41A3, SNX29P2, SMAD6, STMN2, PDE4D, KIAA1217, NRG1, GREB1L, TRIM71, H6PD, PDE1C, TFAP2B, CLDN14, MSI2, THSD4, GSE1, CDCA7L, TGFBI, HES1,
HPSE2, WT1, ATP9B, DGKG, ATP1A4, DAB1, GAD2, ZNF831, PTPRN2, KCNA2, SPRED2, CCNY, SHISA6, SGCZ, NTNG2, CAMKMT, JARID2, DENND1A, NEBL, GALNT14, SEPTIN10, ADCY8, ADAMTS16, TCF7L2, ARHGAP44,
ATRNL1, SGPP2, CDH4, SLC13A4, ABCA9, SHTN1, EXD2, SIDT1, SLC35F4, DACH1, EBF2, SNX29, NKAIN2, RORA, SLC25A21, JAZF1, DSP, GMDS, SOX6, UNC80, KCNMA1, MACF1, LHX4, TMEM108, CACNB4,
ZBTB16, AUTS2, ERBB4, AK8, PDE7B, SOWAHC, EFR3B, ATOH8, RPS6KA2, NKD2, INPP5A, CFAP77, TOX3, UBE2QL1, GNA14, CCDC80

Study: PMC7608835
